hemocyte development (GO:0007516)
Drosophila melanogaster, FlyEnrichr library GO Biological Process GeneRIF Predicted zscore

Set type: genes predicted for the term from their co-expression with genes already linked to it

Genes (49):
- MTF-1 (Metal response element-binding Transcription Factor-1)
- LanB2 (Laminin B2)
- Myo31DF (Myosin 31DF)
- Sec6 (Secretory 6)
- Dredd (Death related ced-3/Nedd2-like caspase)
- Gale (UDP-galactose 4'-epimerase)
- cpa (capping protein alpha)
- Ge-1 (Ge-1)
- cora (coracle)
- kst (karst)
- Pi3K92E (Phosphatidylinositol 3-kinase 92E)
- Pat1 (Protein interacting with APP tail-1)
- Hem (HEM-protein)
- Rab6 (Rab6)
- Uggt (UDP-glucose-glycoprotein glucosyltransferase)
- Cyfip (Cytoplasmic FMR1 interacting protein)
- Pvf2 (PDGF- and VEGF-related factor 2)
- Moe (Moesin)
- Dp1 (Dodeca-satellite-binding protein 1)
- LanB1 (LanB1)
- ppk28 (pickpocket 28)
- CaBP1 (calcium-binding protein 1)
- cher (cheerio)
- Sec61alpha (Sec61 alpha subunit)
- mib1 (mind bomb 1)
- Ns2 (Nucleostemin 2)
- Map205 (Microtubule-associated protein 205)
- AGO2 (Argonaute 2)
- AlaRS (Alanyl-tRNA synthetase)
- Dark (Death-associated APAF1-related killer)
- gammaCOP (Coat Protein (coatomer) gamma)
- Akt (Akt kinase)
- TM9SF2 (Transmembrane 9 superfamily protein member 2)
- Vang (Van Gogh)
- Pak3 (Pak3)
- tefu (telomere fusion)
- pes (peste)
- Cdc42 (Cell division cycle 42)
- l(2)gd1 (lethal (2) giant discs 1)
- SREBP (Sterol regulatory element binding protein)
- Brf (Brf RNA polymerase III subunit)
- MAPk-Ak2 (MAP kinase activated protein-kinase-2)
- LKRSDH (Lysine ketoglutarate reductase/saccharopine dehydrogenase)
- Chc (Clathrin heavy chain)
- Exo84 (Exocyst 84)
- mys (myospheroid)
- kuz (kuzbanian)
- EndoGI (Endonuclease G inhibitor)
- GlyRS (Glycyl-tRNA synthetase)
